Organism: Drosophila melanogaster
Source: FlyEnrichr library GO Cellular Component 2018
Set type: genes annotated to a Gene Ontology cellular component

Genes (21):
- Adk2 (Adenosine kinase 2)
- AIF (Apoptosis inducing factor)
- CG17996 (uncharacterized protein)
- CG42496 (uncharacterized protein)
- CG44194 (uncharacterized protein)
- Cox17 (Cytochrome c oxidase copper chaperone COX17)
- Cyt-c-d (Cytochrome c distal)
- Cyt-c-p (Cytochrome c proximal)
- Debcl (Death executioner Bcl-2)
- Dhod (Dihydroorotate dehydrogenase)
- fzo (fuzzy onions)
- HtrA2 (HTRA2-related serine protease)
- Marf (Mitochondrial assembly regulatory factor)
- Mpcp1 (Mitochondrial phosphate carrier protein 1)
- Mpcp2 (Mitochondrial phosphate carrier protein 2)
- OXA1L (OXA1L mitochondrial inner membrane protein)
- prel (preli-like)
- Ptp61F (Protein tyrosine phosphatase 61F)
- Sdhaf3 (Succinate dehydrogenase assembly factor 3)
- slmo (slowmo)
- Tspo (Translocator protein)

Gene list: mitochondrial envelope (GO:0005740)
